# CDX4 (caudal type homeobox 4)

Organism: Homo sapiens
Source: ChEA3 tissue library, prostate
Content: genes co-expressed with the factor in samples of this tissue

Co-expressed genes (300):
CTC-436K13.4 FBP2P1 RP11-1252D15.1 TXNP3 AP1B1P2 RP11-551G24.3 LLPHP1 CH17-219N22.1 RP11-50O21.1 RP11-403E24.1 RPS29P26 RP11-346J10.3 OR52B2 RP11-655M14.14 CTC-457E21.10 IGLCOR22-1 LL0XNC01-105G4.3 RP11-432M8.1 RP11-577N1.2 OR11H2 PRAMEF20 PGBD4P1 RP11-791G16.5 BNIP3P29 RP11-113D6.3
KB-67B5.12 C1QL1P1 RP11-186O14.7 RPS26P24 RP11-170L3.7 RP11-450H5.4 RP5-930J4.5 TRBV6-8 AC108059.2 OR6B1 AF241726.2 CRPP1 RP11-536P16.2 TMEM174 RP11-535N6.2 ATG12P2 H3P26 AC010967.1 CTC-559E9.2 MTHFD2P4 RP13-346H10.2 RPL7P46 ROBO2P1 USP17L4 CTD-2576D5.2
OR12D3 SNRPEP8 AC007967.2 OR5H2 LDHAL6DP OC90 FMO8P UBE2Q2P4Y UBE2Q2P5Y KLK13 IL9RP2 RPL21P54 RP3-468K18.6 RP11-158D2.1 POM121L6P RP11-170L3.5 RP11-719K4.7 MYMK KRT8P19 CTC-250P20.1 CTD-2298J14.1 VN1R64P LHCGR CTC-479C5.11 RP11-328J14.2
RP11-114H7.3 SLC5A4 OR4A8 IGLVIVOR22-2 CSN2 RNF6P1 TRBV25-1 RP11-1J11.1 SERPINI2 CTD-2119L1.1 RP11-393B14.2 NPBWR2 BMP15 TRBV22OR9-2 KLK12 OR9G1 RP11-575N15.1 MTND1P33 MRPS11P1 OR5M3 AC098784.1 RP11-14N4.1 RP1-57E3.1 RPL37P4 RP11-227H4.1
RP11-90P16.2 AC012497.2 RP11-216P16.6 ATP5MC1P8 RP11-10A7.1 RP11-274E6.1 RP1-276J11.2 IFNWP5 RP11-72M10.2 RP11-5G18.2 PUDPP3 OR5AC2 RP11-13L2.1 ENO1P3 CFTRP3 OR4U1P UGT1A12P RARRES2P7 TXNP7 NR1H5P CEACAMP3 CHEK2P4 CRIPTOP6 CTD-2396E7.7 TRIM64DP
UGT2A2 TRAJ60 UBTFL2 OR2T1 C1QTNF8 RP11-93B21.1 OR4A2P RP11-9G10.1 AL049758.2 RP11-363E6.1 RIMKLBP1 PPP1R26P3 CNN2P12 RP11-182J1.11 VN2R9P MTAPP1 AC005559.3 RP11-220H4.2 RP11-1057N3.2 CTC-550M4.1 OR52M2P AC130464.1 ELOCP18 KRTAP16-1 DUTP7
SLC29A4P1 RP11-417B4.3 KRTAP24-1 RP11-715L17.1 COL11A2P1 TRAV37 SERPINA2 AC068287.1 MTND5P13 RP11-636N17.1 IRX1P1 LYZL2 RP11-98J23.1 NDUFA12P1 RPL9P33 GPR142 OR7E159P RP11-524L6.4 RP11-136I14.3 IGHVIII-13-1 RP11-428G5.6 GARS1P1 FAM218BP RP11-72I18.1 DEFB105A
ACTG1P13 RP11-1348G14.7 RFPL4AP1 AC017080.1 OR2T2 PHB1P14 GS1-466O4.2 RP11-109E12.4 WBP2P1 GM2AP1 MYCLP2 RP11-401G5.1 RPL7P55 OR51A1P OR10A2 CACNG3 RPEP5 GNPATP BRCC3P1 DEFB118 GS1-383H3.6 LAIR2 RP11-1113C11.2 RP11-420K14.9 CTD-2218K11.3
RP11-525E9.1 KRT18P46 PSKH2 RP11-379J13.1 RP1-139G21.4 RP11-349A22.2 OR2Q1P MTND3P23 USP9YP26 OR4C1P CTA-313A17.2 RP5-1125M8.3 OR1X5P RP11-502F1.2 OR4A6P FCN2 RP3-415N12.1 RP11-767L7.1 IGLVIV-66-1 MED6P1 RP5-965K10.3 OR6C75 RD3L TRAJ23 CTD-2568A17.1
RP11-366M4.14 VN1R88P RP11-379I19.2 CDY5P CDY9P RP11-651J20.1 CTD-2535L24.2 PRDX4P1 RP11-163O19.3 RP11-93H10.1 AC009892.2 PPIAP7 RP3-358H7.1 PRAMEF10 GS1-542M4.3 OR2AL1P TEDDM2P MTND1P29 AC010975.2 CTD-2377D24.2 PTGES3P5 GTF2IP2 CTD-3073N11.5 OR10Y1P AC015922.5
RP11-174C7.3 RP4-673D20.6 IGKV1OR2-1 FNDC9 BPIFA3 KRTAP29-1 KRT18P33 LL0XNC01-177E8.2 AC079448.1 GRXCR2 ZDHHC11 MARK2P5 CSTP1 RBPJP6 GSTM5P1 RBM22P6 MTND1P16 IPO7P1 OR5B3 RP4-655L22.5 CYP1D1P CRYGB AC079781.8 RPL12P20 CTD-2314B22.2
ANK3 TRIM51HP RP11-97N10.1 SEC14L3 RP11-322A17.1 ABHD17AP7 RP5-875O13.6 SLC25A15P5 VN2R17P OR10K2 PRAMENP OR13F1 OR8U3 LA16C-349E11.1 ARL13A LCE6A NEK4P3 RP11-10F11.3 MTND6P17 CYB5AP5 OR4C50P KLF17P1 RP11-274M17.1 MTND5P34 RP11-215G15.4
